# ZNF229 (zinc finger protein 229)

Organism: Homo sapiens
Source: ChEA3 tissue library, other lower GI
Content: genes co-expressed with the factor in samples of this tissue

Co-expressed genes (300):
ZNF304, SMAD5, UBE3A, ZNF624, ZNF12, CREB1, SAMTOR, DPY19L4, NAB1, MIB1, ZNF518B, RNF2, CAND1, ZNF322, ZNF286A, BRAF, ZNF17, RAB11FIP2, CEP170, FBXW11, ZIK1, EPB41L5, ZNF644, SMARCA5, MEX3C,
RLF, UHRF2, CCSAP, TNPO1, RBM12B, ZNF260, ZNF256, ZNF354C, ZDHHC20, GRPEL2, HLTF, ATP7A, ZDBF2, ZFP1, ATF2, STXBP4, PGAP1, CASD1, SMARCAD1, NEDD1, ZBTB44, MIER3, HECTD2, PTAR1, PYGO1,
FRS2, CDC27, LATS1, LEMD3, ZNF699, ST6GALNAC3, SPAST, HCFC2, NANP, ARHGAP42, ZNF112, STRN, CCDC88A, AASDHPPT, ARL5B, KLF12, ZBTB41, ZNF772, SMAD4, TSC22D2, SYN3, KLHL15, GABPA, RBM27, ZBED5,
ZNF510, GPATCH2L, MAP4K5, B4GALT6, TOPBP1, MFAP3, PRKCI, TMEM64, G2E3, FEM1B, TAB3, EPC2, PGM3, MOB1A, ZKSCAN2, HAUS6, LNPK, RAP2A, HS2ST1, MANEA, CPSF6, WDFY1, SOS1, WDR36, RBM26,
NUP58, LIN54, NAA30, ZFP62, EIF4B, XPO4, PAXBP1, RMP64, RFX7, OPA1, ZNF780B, ATP6V1C1, MAP3K7, EDIL3, API5, IFT70A, BRWD3, DCLRE1A, POT1, TTBK2, ZNF627, RPRD1A, GPR180, ACAP2, XPO1,
FANCM, GNB4, GPAM, ZNF28, RBM12, RNF38, ZZZ3, PPIP5K2, ZNF697, RBBP9, FAM171B, SP4, POU2F1, NHLRC2, SNX13, ZBTB33, DNAJB14, ALG10B, PCNX4, ZFR, ZMYM4, CDK14, LRP6, RAP2C, RLIM,
CEP120, ZNF184, ZKSCAN8, ZNF300, NUP133, FKTN, SP3, HYCC1, TUBE1, LTN1, MED23, ZNF484, ZNF24, INTS6L, MED13, CACNA2D1, FUBP1, CHM, MATR3, EML5, NADK2, UBE4A, HFM1, CHML, SEPTIN7,
GPR63, DZIP3, EPM2AIP1, ZNF614, ZNF148, ZNF141, RCBTB2, GSK3B, LIFR, INPP5F, SENP6, TAF2, C5orf22, QSER1, SCYL2, HACE1, DCAF16, ZNF711, NRAS, RALGPS2, ADO, MBTD1, SMIM13, WDCP, BMPR2,
EIF2S3, TMED7, ZNF678, POLR2M, CEP85L, ABCE1, TMEM184C, PDS5A, ATF7IP, WDR89, PIK3CA, PEX1, PGGT1B, ATP10D, OSBPL8, GOLM2, TMEM106B, PJA2, AGGF1, ATE1, LNPEP, PTBP2, CH17-64J14.4, HECW2, DYRK1A,
SPTLC1, GNPDA2, ZFYVE9, ITFG1, TRIM33, RASA1, ANKRD50, AGPS, PPP6R3, POLR2B, LL22NC03-80A10.6, BMPR1A, ZBTB11, FAM220A, ZMYM1, ZNF197, ZNF736, SNX18, FAM149B1, LANCL1, STAG2, MLLT10, AKAP11, RB1, FBXO30,
ZDHHC17, G3BP1, RPS6KB1, PRDM10, ASXL3, RNF139, ZYG11B, ZXDB, RC3H1, BTBD1, CUL3, ASF1A, SLC30A6, ZNF845, PUS7L, LRRC8C, ZNF441, UBA6, SEC24B, ZNF227, PDIK1L, PAIP1, KLHL9, HNRNPLL, TBL1XR1,
WDR26, RYK, ZNF594, ARHGAP5, TOP2B, BLTP3B, DNA2, ZFP28, CUL4B, HSPA13, FIGNL1, MOSMO, RAD21, KITLG, CSNK1A1, ZNF33B, MORC3, GAS2L3, ZNF45, MKLN1, FOXJ3, RICTOR, NUDT4, OBI1, BCLAF1
